Relations of Homo sapiens NPY1R in curated interaction databases, through Pathway Commons

NPY1R interacts with ATP13A2 (IntAct/BioGRID) [PMID 22645275]; GALR2 (IntAct) [PMID 24841617]; LSM7 (BIND/IntAct/BioGRID/HPRD) [PMID 15231747]; NPY (BioGRID/HPRD) [PMID 7559383, 12007534]; PYY (IntAct/HPRD) [PMID 12665544, 23597562].